# monoatomic ion-gated channel activity

Organism: Canis lupus familiaris
Source: Gene Ontology annotations
Aspect: molecular function
Evidence codes: IEA electronic annotation

Enables the transmembrane transfer of a solute by a channel that opens in response to a specific ion stimulus.

Genes annotated directly (1):
- ASIC3 (acid sensing ion channel subunit 3): enables, IEA

Further genes annotated to more specific terms (22):
- KCNMB4 (potassium calcium-activated channel subfamily M regulatory beta subunit 4)
- PKD2L1 (polycystin 2 like 1, transient receptor potential cation channel)
- KCNK18 (potassium two pore domain channel subfamily K member 18)
- TMEM63B (transmembrane protein 63B)
- KCNT2 (potassium sodium-activated channel subfamily T member 2)
- TMEM63A (transmembrane protein 63A)
- CALHM1 (calcium homeostasis modulator 1)
- CATSPER4 (cation channel sperm associated 4)
- CATSPER1 (cation channel sperm associated 1)
- KCNMB3 (potassium calcium-activated channel subfamily M regulatory beta subunit 3)
- KCNMB2 (potassium calcium-activated channel subfamily M regulatory beta subunit 2)
- KCNN1 (potassium calcium-activated channel subfamily N member 1)
- KCNMA1 (potassium calcium-activated channel subfamily M alpha 1)
- KCNN4 (potassium calcium-activated channel subfamily N member 4)
- TRPM4 (transient receptor potential cation channel subfamily M member 4)
- KCNT1 (potassium sodium-activated channel subfamily T member 1)
- TRPM5 (transient receptor potential cation channel subfamily M member 5)
- KCNN2 (potassium calcium-activated channel subfamily N member 2)
- KCNMB1 (potassium calcium-activated channel subfamily M regulatory beta subunit 1)
- CATSPER2 (cation channel sperm associated 2)
- KCNN3 (potassium calcium-activated channel subfamily N member 3)
- TMEM63C (transmembrane protein 63C)

Identifier: GO:0022839
Synonyms: monoatomic ion gated channel activity
Parent terms: is a ligand-gated channel activity
Child terms with annotated genes: calcium-activated cation channel activity (20); intracellular sodium-activated potassium channel activity (2)
